microRNA set: AGAGGGA
Species: Homo sapiens
Database: miEAA, miRBase Seed family mature

microRNAs (1):
hsa-miR-6873-5p
